GO term: response to cadmium ion
Species: Macaca mulatta
Database: Gene Ontology annotations
Description: Any process that results in a change in state or activity of a cell or an organism (in terms of movement, secretion, enzyme production, gene expression, etc.) as a result of a cadmium (Cd) ion stimulus.
Identifier: GO:0046686
Synonyms: response to cadmium
Parent terms: is a response to metal ion
Child terms with annotated genes: cellular response to cadmium ion (16); stress response to cadmium ion (3)
Aspect: biological process
Evidence codes: IEA electronic annotation

Genes annotated directly (2):
- HAAO (3-hydroxyanthranilate 3,4-dioxygenase): involved in, IEA
- SLC34A1 (solute carrier family 34 member 1): involved in, IEA

Further genes annotated to more specific terms (16):
MT2A, MT4, LOC709451, MT1E, LOC709712, MT1F, SLC11A1, MT3, LOC708874, LOC709619, MT1X, A0A5F8A269, LOC709273, A0A5F8A118, HSF1, SLC39A8
